recombinase activator activity
Sus scrofa, Gene Ontology annotations

Binds to and increases the activity of a recombinase.

Identifier: GO:0120230
Parent terms: is a enzyme activator activity
Aspect: molecular function
Evidence codes: IBA biological aspect of ancestor

Genes annotated directly (1):
- PSMC3IP (PSMC3 interacting protein): enables, IBA
